increased mitochondrial number
Mus musculus, Mouse Genome Informatics, Mammalian Phenotype annotations of single-gene genotypes

greater than normal number of the cellular organelles responsible for energy production

Identifier: MP:0011628
Synonyms: increased mitochondria number
Parent terms: is a abnormal mitochondrial morphology

Genes whose perturbation gives this phenotype (19):
- 2500002B13Rik (RIKEN cDNA 2500002B13 gene): 2500002B13Rik<tm1(CAG-2500002B13Rik)Yo>/2500002B13Rik<+> PMID:33953175
- Bud23 (BUD23, rRNA methyltransferase and ribosome maturation factor): Bud23<em1Asil>/Bud23<+> PMID:31939735
- Chchd10 (coiled-coil-helix-coiled-coil-helix domain containing 10): Chchd10<em8Lutzy>/Chchd10<+> PMID:30877432
- Cryba1 (crystallin, beta A1): Cryba1<tm1a(EUCOMM)Hmgu>/Cryba1<tm1a(EUCOMM)Hmgu> PMID:26863613
- Dhtkd1 (dehydrogenase E1 and transketolase domain containing 1): Dhtkd1<tm1Mmgu>/Dhtkd1<tm1Mmgu> PMID:32169121
- Esrrg (estrogen-related receptor gamma): Esrrg<tm1Rev>/Esrrg<tm1Rev> PMID:17618853; Esrrg<tm1Rev>/Esrrg<+> PMID:17618853
- Fxn (frataxin): Fxn<em8Lutzy>/Fxn<em8Lutzy> PMID:32586831
- Gt(ROSA)26Sor (gene trap ROSA 26, Philippe Soriano): Gt(ROSA)26Sor<tm37(H1/tetO-RNAi:Tafazzin)Arte>/Gt(ROSA)26Sor<+> PMID:21068380
- Klhl31 (kelch-like 31): Klhl31<em1Eno>/Klhl31<em1Eno> PMID:28872460
- Mirc33: Mirc33<tm1.1Wtsi>/Mirc33<tm1.1Wtsi> PMID:30346946
- Mrs2 (MRS2 magnesium transporter): Mrs2<em1Muma>/Mrs2<em1Muma> PMID:33035451
- Mterf2 (mitochondrial transcription termination factor 2): Mterf2<Gt(OST453159)Lex>/Mterf2<Gt(OST453159)Lex> PMID:19490905
- Npl (N-acetylneuraminate pyruvate lyase): Npl<em1Avps>/Npl<em1Avps> PMID:37390204; Npl<em2Avps>/Npl<em2Avps> PMID:37390204
- Opa1 (OPA1, mitochondrial dynamin like GTPase): Opa1<tm1.1Geno>/Opa1<+> PMID:23250881
- Pex11b (peroxisomal biogenesis factor 11 beta): Pex11b<tm1Sjg>/Pex11b<tm1Sjg> PMID:12024045
- Rangrf (RAN guanine nucleotide release factor): Rangrf<tm1.1Tke>/Rangrf<tm1.1Tke> PMID:35533905
- Serac1 (serine active site containing 1): Serac1<em1Bcgen>/Serac1<em1Bcgen> PMID:35235340
- Top1mt (DNA topoisomerase 1, mitochondrial): Top1mt<tm1.1Hlzh>/Top1mt<tm1.1Hlzh> PMID:22911747
- Trp53inp1 (transformation related protein 53 inducible nuclear protein 1): Trp53inp1<tm1Acar>/Trp53inp1<tm1Acar> PMID:25828351
